# Huelle_cell

Organism: Homo sapiens
Source: Enrichr library Jensen TISSUES
Set type: genes or proteins expressed in a tissue or cell type
Resource: http://tissues.jensenlab.org/

Genes (13):
CCT8, GPR180, LSP1, MSRB2, NMUR2, PLK3, PLK4, POLR2A, POLR2B, PYDC1, STEAP1, STRN, TCP1
